Therapeutic Target Database, preclinical target

Drugs by highest clinical status
Patented: ZINC959121 (inhibitor); Sphinx (inhibitor); SPHINX scaffold, 3 (inhibitor)
Preclinical: SPHINX31
Investigative: PMID15925511C13 (inhibitor)

Function: Plays a central role in the regulatory network for splicing, controlling the intranuclear distribution of splicing factors in interphase cells and the reorganization of nuclear speckles during mitosis. Can influence additional steps of mRNA maturation, as well as other cellular activities, such as chromatin reorganization in somatic and sperm cells and cell cycle progression. Isoform 2 phosphorylates SFRS2, ZRSR2, LBR and PRM1. Isoform 2 phosphorylates SRSF1 using a directional (C-terminal to N-terminal) and a dual-track mechanism incorporating both processive phosphorylation (in which the kinase stays attached to the substrate after each round of phosphorylation) and distributive phosphorylation steps (in which the kinase and substrate dissociate after each phosphorylation event). The RS domain of SRSF1 binds first to a docking groove in the large lobe of the kinase domain of SRPK1. This induces certain structural changes in SRPK1 and/or RRM2 domain of SRSF1, allowing RRM2 to bind the kinase and initiate phosphorylation. The cycles continue for several phosphorylation steps in a processive manner (steps 1-8) until the last few phosphorylation steps (approximately steps 9-12). During that time, a mechanical stress induces the unfolding of the beta-4 motif in RRM2, which then docks at the docking groove of SRPK1. This also signals RRM2 to begin to dissociate, which facilitates SRSF1 dissociation after phosphorylation is completed. Isoform 2 can mediate hepatitis B virus (HBV) core protein phosphorylation. It plays a negative role in the regulation of HBV replication through a mechanism not involving the phosphorylation of the core protein but by reducing the packaging efficiency of the pregenomic RNA (pgRNA) without affecting the formation of the viral core particles. Isoform 1 and isoform 2 can induce splicing of exon 10 in MAPT/TAU. The ratio of isoform 1/isoform 2 plays a decisive role in determining cell fate in K-562 leukaemic cell line: isoform 2 favors proliferation where as isoform 1 favors differentiation. Serine/arginine-rich protein-specific kinase which specifically phosphorylates its substrates at serine residues located in regions rich in arginine/serine dipeptides, known as RS domains and is involved in the phosphorylation of SR splicing factors and the regulation of splicing.
EC number: EC 2.7.11.1
Class: Kinase
Synonyms: Serine/arginine-rich protein-specific kinase 1; SR-protein-specific kinase 1; SFRS protein kinase 1
Gene: SRPK1
Target: SRSF protein kinase 1 (SRPK1)
